Disease: alcoholic hepatitis
Species: Drosophila melanogaster
Database: Alliance of Genome Resources disease annotations
Description: INFLAMMATION of the LIVER due to ALCOHOL ABUSE. It is characterized by NECROSIS of HEPATOCYTES, infiltration by NEUTROPHILS, and deposit of MALLORY BODIES. Depending on its severity, the inflammatory lesion may be reversible or progress to LIVER CIRRHOSIS.
Identifier: DOID:12351
Synonyms: acute alcoholic hepatitis; acute alcoholic liver disease; chronic alcoholic hepatitis
Parent terms: is a alcohol-associated liver disease; is a hepatitis
Evidence codes: IEA electronic annotation

Associated genes (29):
- Akt (Akt kinase): marker via orthology, IEA based on AKT1 (Hsa)
- Appl (beta amyloid protein precursor-like): marker via orthology, IEA based on App (Rno)
- cact (cactus): marker via orthology, IEA based on Nfkb1 (Rno), Nfkbia (Rno)
- CG9903 (uncharacterized protein): marker via orthology, IEA based on Slc10a1 (Rno)
- Ddr (Discoidin domain receptor): marker via orthology, IEA based on DDR1 (Hsa)
- LRP1 (LDL receptor protein 1): marker via orthology, IEA based on Lrp1 (Rno)
- Mdr50 (Multi drug resistance 50): marker via orthology, IEA based on Abcb11 (Rno)
- nec (necrotic): marker via orthology, IEA based on AGT (Hsa)
- smal (smoke alarm): marker via orthology, IEA based on DDR1 (Hsa)
- Spn27A (Serpin 27A): marker via orthology, IEA based on AGT (Hsa)
- Spn28B (Serpin 28B): marker via orthology, IEA based on AGT (Hsa)
- Spn28Da (Serpin 28Da): marker via orthology, IEA based on AGT (Hsa)
- Spn28Db (Serpin 28Db): marker via orthology, IEA based on AGT (Hsa)
- Spn28F (Serpin 28F): marker via orthology, IEA based on AGT (Hsa)
- Spn31A (Serpin 31A): marker via orthology, IEA based on AGT (Hsa)
- Spn38F (Serpin 38F): marker via orthology, IEA based on AGT (Hsa)
- Spn42Dd (Serpin 42Dd): marker via orthology, IEA based on AGT (Hsa)
- Spn43Aa (Serpin 43Aa): marker via orthology, IEA based on AGT (Hsa)
- Spn47C (Serpin 47C): marker via orthology, IEA based on AGT (Hsa)
- Spn53F (Serpin 53F): marker via orthology, IEA based on AGT (Hsa)
- Spn55B (Serpin 55B): marker via orthology, IEA based on AGT (Hsa)
- Spn88Ea (Serpin 88Ea): marker via orthology, IEA based on AGT (Hsa)
- Spn88Eb (Serpin 88Eb): marker via orthology, IEA based on AGT (Hsa)
- SREBP (Sterol regulatory element binding protein): marker via orthology, IEA based on Srebf1 (Rno)
- ss (spineless): marker via orthology, IEA based on AHR (Hsa)
- Tehao (tehao): marker via orthology, IEA based on Tlr4 (Rno)
- Tl (Toll): marker via orthology, IEA based on Tlr4 (Rno)
- Tollo (tollo): marker via orthology, IEA based on Tlr4 (Rno)
- whd (withered): marker via orthology, IEA based on Cpt1a (Rno)
